Organism: Homo sapiens
Source: miEAA, NPInter mature

microRNAs (82):
hsa-miR-548m, hsa-miR-4262, hsa-miR-376c-3p, hsa-miR-127-3p, hsa-miR-181c-3p, hsa-miR-541-3p, hsa-miR-146a-3p, hsa-miR-200c-3p, hsa-miR-411-3p, hsa-miR-2054, hsa-miR-934, hsa-miR-548i, hsa-miR-342-3p, hsa-miR-3167, hsa-miR-3159, hsa-miR-548h-5p, hsa-miR-136-3p, hsa-miR-135b-3p, hsa-miR-655-3p, hsa-miR-196a-3p, hsa-miR-330-3p, hsa-miR-181b-5p, hsa-miR-591, hsa-miR-374a-3p, hsa-miR-548d-3p,
hsa-miR-219a-2-3p, hsa-miR-559, hsa-miR-532-3p, hsa-miR-181a-3p, hsa-miR-103b, hsa-miR-326, hsa-miR-374b-3p, hsa-miR-181d-5p, hsa-miR-151a-3p, hsa-miR-548b-3p, hsa-miR-1183, hsa-miR-1244, hsa-miR-7-1-3p, hsa-miR-508-3p, hsa-miR-582-3p, hsa-miR-601, hsa-miR-7-2-3p, hsa-miR-548j-5p, hsa-miR-3163, hsa-miR-607, hsa-miR-4321, hsa-miR-548w, hsa-miR-935, hsa-miR-1290, hsa-miR-323b-3p,
hsa-miR-1323, hsa-miR-548p, hsa-miR-16-2-3p, hsa-miR-876-3p, hsa-miR-597-5p, hsa-miR-34c-3p, hsa-miR-133b, hsa-miR-100-3p, hsa-miR-618, hsa-miR-380-3p, hsa-miR-651-5p, hsa-miR-548c-3p, hsa-miR-1305, hsa-miR-5688, hsa-miR-548a-5p, hsa-miR-4275, hsa-miR-101-3p, hsa-miR-486-3p, hsa-miR-668-3p, hsa-miR-548o-3p, hsa-miR-493-3p, hsa-miR-495-3p, hsa-miR-587, hsa-miR-196b-3p, hsa-miR-944,
hsa-miR-4303, hsa-miR-200b-3p, hsa-miR-205-3p, hsa-miR-556-3p, hsa-miR-429, hsa-miR-126-3p, hsa-miR-4274

microRNA set: GABRA2
